response to silicon dioxide
Rattus norvegicus, Gene Ontology annotations

Any process that results in a change in state or activity of a cell or an organism (in terms of movement, secretion, enzyme production, gene expression, etc.) as a result of a silicon dioxide stimulus.

Identifier: GO:0034021
Synonyms: response to silica; response to silox
Parent terms: is a response to oxygen-containing compound
Aspect: biological process
Evidence codes: IEP expression pattern

Genes annotated directly (7):
- Arpc2 (actin related protein 2/3 complex, subunit 2): involved in, IEP PMID:18685790
- Csf2 (colony stimulating factor 2): involved in, IEP PMID:21505002
- Ift88 (intraflagellar transport 88): involved in, IEP PMID:32042332
- Kif3a (kinesin family member 3a): involved in, IEP PMID:32042332
- Mefv (MEFV innate immunity regulator, pyrin): involved in, IEP PMID:16574623
- Scgb1a1 (secretoglobin family 1A member 1): involved in, IEP PMID:16369113
- Sod2 (superoxide dismutase 2): involved in, IEP PMID:17575405
